# spermatogenic failure 50

Organism: Xenopus laevis
Source: Alliance of Genome Resources disease annotations
Evidence codes: IEA electronic annotation

A spermatogenic failure that is characterized by azoospermia resulting from meiotic arrest at prophase I that has material basis in homozygous or compound heterozygous mutation in the XRCC2 gene on chromosome 7q36.1.

Associated genes (1):
- xrcc2.S (DNA repair protein XRCC2-like S homeolog): implicated via orthology, IEA based on XRCC2 (Hsa)

Identifier: DOID:0112272
Synonyms: SPGF50
Parent terms: is a autosomal recessive disease; is a spermatogenic failure; is a azoospermia
